MP_DECREASED_MITOTIC_INDEX
Mus musculus, MSigDB 2026.2.Mm, Mammalian Phenotype Ontology

decreased number of cells in G2/M phase

Exact source: MP:0004759

Members (9):
- Ywhae (tyrosine 3-monooxygenase/tryptophan 5-monooxygenase activation protein, epsilon polypeptide)
- Mif (macrophage migration inhibitory factor (glycosylation-inhibiting factor))
- Crybb2 (crystallin, beta B2)
- Gadd45a (growth arrest and DNA-damage-inducible 45 alpha)
- Atr (ataxia telangiectasia and Rad3 related)
- Prickle1 (prickle planar cell polarity protein 1)
- Egr1 (early growth response 1)
- Tsg101 (tumor susceptibility gene 101)
- Sptbn1 (spectrin beta, non-erythrocytic 1)
